GO term: mitochondrial translational termination
Species: Sus scrofa
Database: Gene Ontology annotations
Description: The process resulting in the release of a polypeptide chain from the ribosome in a mitochondrion, usually in response to a termination codon (note that mitochondria use variants of the universal genetic code that differ between different taxa).
Identifier: GO:0070126
Synonyms: mitochondrial translation termination
Parent terms: is a translational termination; part of mitochondrial translation
Aspect: biological process
Evidence codes: IBA biological aspect of ancestor; IEA electronic annotation

Genes annotated directly: involved in, IBA; IEA (4):
MRPL58, MTRF1, MTRF1L, MRRF
